Leukemia_Kalwitz08_35genes
Homo sapiens, GeneSigDB

Table1 Fold changes of genes related to cell migration  cell adhesion and matrix remodeling as assessed by RMA

Tissue: Leukemia
Study organism: Human
Platform: affy_U133Plus2
Source paper: PMID 18707017, Table11

Genes (32):
- CCL13 (C-C motif chemokine ligand 13)
- CCL2 (C-C motif chemokine ligand 2)
- CSGALNACT1 (chondroitin sulfate N-acetylgalactosaminyltransferase 1)
- CTSS (cathepsin S)
- CXCL1 (C-X-C motif chemokine ligand 1)
- CXCL11 (C-X-C motif chemokine ligand 11)
- CXCL2 (C-X-C motif chemokine ligand 2)
- CXCL3 (C-X-C motif chemokine ligand 3)
- CXCL5 (C-X-C motif chemokine ligand 5)
- CXCL6 (C-X-C motif chemokine ligand 6)
- CXCL8 (C-X-C motif chemokine ligand 8)
- FYN (FYN proto-oncogene, Src family tyrosine kinase)
- HAS1 (hyaluronan synthase 1)
- HSD11B1 (hydroxysteroid 11-beta dehydrogenase 1)
- HSPB1 (heat shock protein family B (small) member 1)
- IL6 (interleukin 6)
- IL6ST (interleukin 6 cytokine family signal transducer)
- LBP (lipopolysaccharide binding protein)
- LIF (LIF interleukin 6 family cytokine)
- LMOD1 (leiomodin 1)
- MMP1 (matrix metallopeptidase 1)
- MMP13 (matrix metallopeptidase 13)
- NFKBIA (NFKB inhibitor alpha)
- PCDH18 (protocadherin 18)
- PLD1 (phospholipase D1)
- PLOD2 (procollagen-lysine,2-oxoglutarate 5-dioxygenase 2)
- PTGES (prostaglandin E synthase)
- PTGS2 (prostaglandin-endoperoxide synthase 2)
- SYNPO2 (synaptopodin 2)
- TGM2 (transglutaminase 2)
- TNFAIP6 (TNF alpha induced protein 6)
- WNT5A (Wnt family member 5A)
